Organism: Homo sapiens
Source: ChEA3 tissue library, all tissues
Content: genes co-expressed with the factor in samples of this tissue

Co-expressed genes (300):
IFIT3, IGHD, IL27, OASL, SLAMF7, IL1RN, RNF19B, ACOD1, DHX58, IGHV2-5, BCL3, RSAD2, CASP5, HELZ2, FFAR3, ICAM1, SIGLEC1, CD274, SECTM1, SOCS1, TNIP1, IL10, NIPAL4, ISG15, IFIT2,
TNFAIP2, GBP1, EHD1, CD40, LILRB2, CMPK2, SOCS3, TRAF1, MMP19, NEURL3, ZC3H12A, TAP1, IL15RA, SQOR, TRIM25, PML, LILRB4, NINJ1, EPSTI1, IFI35, IFIH1, MX2, IRF1, TYMP, TNF,
SOD2, APOL2, SBNO2, PFKFB3, LAP3, IRF7, PLAUR, ISG20, ADORA2A, PILRA, OGFR, GRAMD1A, LITAF, AMPD3, OSCAR, SLAMF1, PNMA5, TICAM1, CCRL2, OAS1, CXCL11, CCL3L3, PIM3, GBP2, GPR84,
MSC, GPR132, UNC93B1, SPHK1, CCR5, SLC15A3, NFKB2, ABTB2, LILRB3, TRIP10, PARP12, RIGI, APOL1, TNFRSF1B, IFIT1, FCAMR, HCK, OAS2, SLC2A6, TNIP3, MX1, ZNFX1, TNFSF9, IL10RA, DUSP5,
PARP10, XXBAC-BPG116M5.17, IGLC1, CLCF1, RELB, SHFL, RASL11A, LILRB5, STX11, GBP4, SPSB1, ETV7, LILRB1, CTSZ, RAB7B, MAPKAPK2, CD68, LGALS9, DRAM1, IER3, PTPN1, GPR42, NFKBIE, FCGRT, USP18,
LACTB, DTX3L, PARP14, ARHGEF11, TMEM51, IFI44, PTGS2, CEBPB, APOL6, GRN, WARS1, HCAR2, C1QC, LILRA6, CD4, TNFSF10, CRLF2, CYP27B1, NOD2, SRC, AQP9, FOLR2, ACSL1, RIPK1, CCL3,
RTP4, ELL, APOL3, NCF2, GCH1, SLC25A28, MOB3C, DDX60L, LILRA5, STAT5A, ABCD1, MGAT1, AP5B1, HAPLN3, LIMK2, HERC6, CHMP4B, IFNB1, TLR8, IDO1, ADGRE2, KMO, NFKB1, TLR2, LILRA3,
FTL, APOBR, FLVCR2, NADK, NCF1C, RHBDF2, EFHD2, IL6, PLEKHO1, SLC43A2, COXFA4L3, TOM1, NECTIN2, C1QA, IFNGR2, EPOP, MAN2B1, PRKCD, P2RY6, PIK3R5, PLSCR1, N4BP1, ANKRD22, TRIM21, GPR31,
STAT2, TYROBP, MMP9, RP11-12A2.1, PTX3, ITGAX, BCL2A1, NCF1, RHOG, NCF1B, CEBPD, HLA-A, IRF9, IRAK2, B4GALT5, MVP, CLEC4E, EMILIN2, METRNL, CREG1, VASP, LCP2, CYBA, CD38, TNFAIP8,
SERPINB2, LYN, CSF3, CXCL10, TCIRG1, GRINA, SCYL3, ADM, ZNRF2, TSLP, MAP2K3, SPI1, FCER1G, TNFRSF14, OAS3, IL1B, IFI6, THEMIS2, ADPRH, CDKN1A, KCNQ1, IGLV2-23, CYTH4, CTD-2192J16.22, INSIG1,
TDRD7, SIRPA, WI2-1896O14.1, SIGLEC9, STK40, ELF4, LGMN, GAGE12H, TMEM106A, GBP5, IRF5, ARHGAP27, LRP10, PSTPIP2, PSAP, RNASE1, KIAA0040, MYD88, PPP1R18, FFAR2, ARID5A, TXNDC5, SLC49A3, CD80, CXCL3,
DTX2, VAV1, CCR1, PI4K2B, GK, CHST15, CSF2RB, C5AR1, NPL, APOBEC3A, UBALD2, CXCL16, CCL3L1, TMEM140, ADA2, IL6R, CASP1, SIGLEC5, ADAMDEC1, CD163, PLK3, GADD45B, LY96, SAMD9, HLA-E

Transcription factor: BATF2 (basic leucine zipper ATF-like transcription factor 2)
